Disease: Baraitser-Winter syndrome 1
Species: Drosophila melanogaster
Database: Alliance of Genome Resources disease annotations
Description: A Baraitser-Winter syndrome that has material basis in heterozygous mutation in the ACTB gene on chromosome 7p22. A subset of patients have a larger deletion of chromosome 7p22 including the ACTB gene and additional variable genes, consistent with a contiguous gene deletion syndrome.
Identifier: DOID:0081112
Synonyms: BRWS1; iris coloboma with ptosis, hypertelorism, and mental retardation
Parent terms: is a autosomal dominant disease; is a Baraitser-Winter syndrome
Evidence codes: IEA electronic annotation

Associated genes (7):
- Arp53D (Actin-related protein 53D): implicated via orthology, IEA based on ACT1 (Sce)
- Act5C (Actin 5C): implicated via orthology, IEA based on ACT1 (Sce), ACTB (Hsa)
- Act57B (Actin 57B): implicated via orthology, IEA based on ACT1 (Sce), ACTB (Hsa)
- Act42A (Actin 42A): implicated via orthology, IEA based on ACT1 (Sce), ACTB (Hsa)
- Act79B (Actin 79B): implicated via orthology, IEA based on ACT1 (Sce), ACTB (Hsa)
- Act88F (Actin 88F): implicated via orthology, IEA based on ACT1 (Sce), ACTB (Hsa)
- Act87E (Actin 87E): implicated via orthology, IEA based on ACT1 (Sce), ACTB (Hsa)
